# GLMN

Organism: Homo sapiens
Source: miEAA, miRTarBase mature

microRNAs (5):
hsa-miR-196a-5p hsa-let-7d-5p hsa-miR-218-5p hsa-miR-151a-3p hsa-miR-98-5p
